Organism: Sus scrofa
Source: Gene Ontology annotations
Aspect: biological process
Evidence codes: IEA electronic annotation

Genes annotated directly: involved in, IEA (5):
CD28, USP44, ZBTB46, FOXP3, TGFB1

Further genes annotated to more specific terms (1):
TOX

GO term: regulatory T cell differentiation
The process in which a relatively unspecialized T cell acquires specialized features of a regulatory T cell. Regulatory T cells control or suppress immune responses through a variety of mechanisms and subsets include the CD4+CD25+ cell type as well as certain CD8+ cell types.
Identifier: GO:0045066
Synonyms: regulatory T lymphocyte differentiation; regulatory T-cell differentiation; regulatory T-lymphocyte differentiation; suppressor T cell differentiation; suppressor T lymphocyte differentiation; suppressor T-cell differentiation
Parent terms: is a T cell differentiation
Child terms with annotated genes: CD4-positive, CD25-positive, alpha-beta regulatory T cell differentiation (1)
